protein phosphatase inhibitor activity
Schizosaccharomyces pombe, Gene Ontology annotations

Binds to and stops, prevents or reduces the activity of a protein phosphatase.

Identifier: GO:0004864
Synonyms: phosphoprotein phosphatase inhibitor activity
Parent terms: is a phosphatase inhibitor activity; is a protein phosphatase regulator activity
Child terms with annotated genes: protein serine/threonine phosphatase inhibitor activity (4)
Aspect: molecular function
Evidence codes: IBA biological aspect of ancestor; IDA direct assay; IEA electronic annotation

Genes annotated directly (4):
- igo1 (serine/threonine protein phosphatase inhibitor Igo1): enables, IBA
- zds1 (zds family phosphatase type A regulator Zds1): enables, IBA
- hal3 (thymidylate synthase): enables, IDA (has input pzh1) PMID:23962284
- glc8 (protein phosphatase regulatory subunit Glc8): enables, IEA; IBA

Further genes annotated to more specific terms (3):
- ice2 (family protein ICE2)
- sds23 (protein sds23)
- SPOM_SPAC6B12.13 (protein phosphatase inhibitor)
